Organism: Homo sapiens
Source: Harmonizome dataset DepMap CRISPR Gene Dependency
Set type: cell line
Association: gene-cell line associations by sensitivity of cell line to gene knockdown
Measurement: relative cell proliferation

Genes (340):
OR51B5, KIF20B, CFAP91, RIOK3, POC5, ANKRD34C, TRMT2A, ZCCHC7, ING2, TRAF3, TNFAIP3, NKTR, GUCA2B, AMOTL1, C1QC, SLC35A3, SPPL2C, KIFC1, FBXO22, EPG5, AGPAT2, DCUN1D1, CNRIP1, ATP6V0A1, COL8A1,
LHFPL2, TXNDC15, MYMK, TMEM9, TENT4B, CD44, C1QL4, MIDN, NCSTN, RC3H2, SMIM24, PSTPIP1, TMEM41A, USP6NL, ACKR5, DBH, MKI67, ITGA3, ADNP, INAVA, MAPT, CCNI2, SYT1, WASL, MCC,
GIT1, SEMA4B, TBC1D10A, SLC25A30, RSPH1, SLC35A5, DUSP12, SCAF4, ALCAM, DYDC2, TP63, GDF5, KLF10, STK11IP, TMCO6, STXBP5L, FAABTP, RHOC, ZNF674, GTSE1, UGCG, VPS4B, CAPRIN1, RRAS2, ATP6V0E1,
SP7, STAC, VWA7, SEPTIN11, PTPN3, NEURL4, TBC1D30, DNTTIP1, PCDH12, C18orf32, USH1C, B3GNT2, HTR6, WDFY3, OSBPL7, RHBDD3, TUT7, CCDC191, COMT, ZNRD2, NANOGNB, DRG1, CNTNAP1, ARTN, UBXN6,
PLA2G12A, F3, TFR2, VAC14, VPS26A, OR5P3, CSRP1, SH3BP1, CDV3, SOCS3, ATP11B, EMC2, PTPN1, CSRNP3, SLC25A46, ITGA10, NAB1, TXNDC9, TGIF1, HEXIM2, EXD3, UNC5B, BEND4, KLF17, CDH3,
DCPS, PKIB, MYO1A, BNIPL, CTNNA1, ELK3, ITGB1, MPP2, ASB16, TAGLN3, UBTD1, CORT, C1QB, FRG2C, KLF3, TSR3, SP3, RANBP3, OR52E2, SGPP2, IER3IP1, TANGO2, DCTN1, RAPGEF1, SCAF8,
HNRNPD, WDR4, IFNA7, IL32, NFE2L1, RTN2, SGPP1, SLC39A1, SELENOT, GAS2L3, AFAP1L1, RBM15, ZNF683, DLG5, TAMALIN, KIF22, PSENEN, TBC1D13, PLEKHG7, OPALIN, HOXC8, TRIM15, ODR4, WDR93, GUCA2A,
CFAP263, TEAD3, COMMD3, TH, UBXN11, ZDHHC8, EGFR, IL11RA, SEPTIN2, GRK2, ADGRG7, RAB5C, PDIA3, LMNB1, MARK2, RTP4, POC1B, SLC9B2, MDFI, SETD1B, TEAD1, RPRD2, BSDC1, CLDN18, LPCAT4,
VPS35L, MYO15A, GAREM1, CADM4, RAPGEFL1, TBC1D12, FBXO17, KLHDC9, FOS, GNL1, NCAM2, TRIP13, ACSL4, KRT14, IPO8, TM7SF2, THAP9, PTH2, AIF1L, SNRPA, DNAJC22, CNTROB, TUBA8, PAK4, SSR2,
PRG4, STT3A, PTP4A1, PDS5B, LILRA5, ZC3HC1, TMEM53, CNIH2, DNAJC4, NEMF, CCL23, QTRT2, GPR25, ATXN7L3, PRRT4, C8A, ALG8, SLC39A14, CCDC144A, SRPK1, CYB5B, MLN, STEEP1, CEPT1, SLC8A1,
CKMT2, MYL2, BLMH, PPP5C, TEX261, ZFP36L1, SREBF1, GPSM1, FIS1, EFEMP2, NRTN, MAEA, RAB18, SPNS1, TMEM167A, SPOCK2, ASS1, PYY, DRG2, PCIF1, NXPH4, PDK2, CTRB1, LURAP1, FIGLA,
LCN8, INAFM1, CKAP2L, HMMR, TANK, IGF1R, THAP6, CUEDC2, RBMS2, PKN2, ARHGEF7, RIT2, BEST4, TMEM273, TIPE1, ZNF648, ARHGAP32, ACSL3, CELF5, SNX15, RAP1GDS1, TMPRSS7, GALE, TIPARP, LYPD4,
MS4A15, EXOC4, RIMS3, YIPF5, OSBPL9, TFAP4, CCDC47, CFAP44, PLEK, TGIF2, TPRA1, LIN54, IGFN1, SGCE, MTCH2, ADAMTSL4, UAP1, DYNLT5, NHLRC4, PIANP, ZFYVE9, BHLHA15, AFDN, ANKRD49, MZB1,
LCE3E, RIDA, MLH1, CHCHD3, TMPRSS12, KLHDC3, ADCY3, PAAF1, ZDHHC5, GAS2L2, HYKK, SEPTIN5, CHST2, TSPAN15, GKN1

Gene list: PECAPJ49
cell line derived from upper_aerodigestive_tract (Cancer Cell Line Encyclopedia)
Link: https://depmap.org/portal/cell_line/ACH-000735
